Transcription factor: ERG (ETS transcription factor ERG)
Species: Homo sapiens
Database: ChEA3, Enrichr query co-occurrence library
Content: the 300 genes that most often appear with the factor in gene lists submitted for enrichment analysis

Co-occurring genes (297):
PXDN, DLEC1, FLI1, ETS1, KDR, CDH5, FLT1, CD34, PTPRB, TEK, CD93, EPAS1, MEF2C, TIE1, CAV1, RUNX1, EBF1, KLF4, ADGRF5, MECOM, ADGRL4, EGR1, TGFBR2, EMCN, DDR2,
CXCL10, TCF7L2, TIMP3, MYLK, KIT, TNS1, COL4A2, PTP4A3, AURKB, VWF, PECAM1, CXCL12, CAVIN2, JUN, CALCRL, ESAM, NCOA3, ENG, ROBO4, FOS, TINAGL1, FN1, GATA2, COL4A1, NID1,
MYCT1, CYYR1, PDGFRB, FBN1, S1PR1, THBS1, GNG11, AKAP12, PDGFRA, NFIA, EMP1, VIM, IGFBP7, COL1A1, NRP1, THBD, EDNRB, TGM2, ELK3, IGF1, LDB2, PPARG, RHOJ, SPARC, PRKCH,
ZEB1, ETS2, MMRN2, TMEM204, CD44, ESR1, MYC, CDKN1A, FGFR1, DCN, ADAMTS1, ZBTB16, ANGPT1, LMO2, SLIT1, NPRL3, TAL1, DYSF, SOX7, MAFB, CD36, NOTCH1, LEF1, CLEC14A, ACTA2,
PDE2A, SHE, NR2F2, DUSP6, PRDM1, CCN2, IGFBP5, NFIB, FOXP1, MSRB3, ATF3, PTPRM, FOXO1, RBMS3, NTRK2, CCND1, F2R, SOX17, CCN1, BHLHE40, EGFR, COL15A1, TGFBI, ZEB2, PODXL,
CALD1, ANXA1, COL3A1, GUCY1A1, BCL2, CDH13, PLPP3, COL14A1, TGFBR3, LAMA4, NELL2, MMP2, ELMO1, CCND2, CLDN5, COL5A1, TFPI, CAVIN1, COL1A2, MGP, LHFPL6, LIMCH1, LRRC32, COL6A3, ACVRL1,
AQP1, SGK1, FLT4, TM4SF1, MCAM, FGD5, GIMAP6, ITGA9, SPARCL1, DAB2, PIK3R1, SERPINE1, MEIS1, DPYSL2, TSPAN18, CDK6, IGFBP3, CDH11, MRTFA, RUNX2, SVEP1, EGFL7, SFRP1, HEG1, PRKCSH,
GATA3, ABLIM1, ABCA1, JAG1, FAT4, SMAD3, RORA, CXCR4, ITIH5, PREX2, MET, PLVAP, ITGA1, VCAN, JAM2, NOTCH4, CYP1B1, PTGS2, SYNE1, AFAP1L1, RGS5, MEIS2, FZD4, COL18A1, TNS3,
PLPPR3, IGF1R, MAF, TNC, MME, SULF1, CAV2, HEY1, CPA4, CSGALNACT1, HMCN1, LPAR1, EFEMP1, AKR1B1, SERPINB8, FSTL1, PALLD, FGFR2, AHNAK, BCL6B, EDNRA, THRB, UTRN, PRKG1, AFF3,
MGLL, NEDD9, GSN, HHAT, GASK1B, NR4A1, DLL4, SOX18, LIFR, RBPMS, EGR2, CFH, NR4A2, GIMAP4, COL12A1, GLI3, PIEZO2, NR3C1, LTBP1, PRRX1, GAS7, ADCY4, FBLN5, ITGA6, CCL2,
RASGRP3, ETV5, POSTN, DMD, MYL9, ICAM1, PDE4D, STAT3, TBX3, KLF2, TNFSF10, EHD2, RAMP2, IL1R1, SASH1, ITGB3, PLK2, SOCS3, ACKR3, EFNB2, ZBTB20, CREB5, EFNA2, LPL, FOXC1,
SOX9, CRIM1, SLIT2, CLU, SULF2, PDGFB, BCL11A, LOX, HDAC9, KCNMA1, ETV6, TOX4, COLEC12, IGFBP4, HSPG2, GJA1, CCDC80, DUSP12, ITGA4, SEMA6D, WWTR1, SOX4
